GO term: pyridoxal binding
Species: Gallus gallus
Database: Gene Ontology annotations
Description: Binding to pyridoxal, 3-hydroxy-5-(hydroxymethyl)-2-methylpyridine-4-carbaldehyde, a form of vitamin B6.
Identifier: GO:0070280
Parent terms: is a cation binding; is a vitamin B6 binding
Aspect: molecular function
Evidence codes: IDA direct assay

Genes annotated directly (1):
- GLDC (glycine decarboxylase): enables, IDA PMID:7440562
